phosphoric diester hydrolase activity
Canis lupus familiaris, Gene Ontology annotations

Catalysis of the hydrolysis of a phosphodiester to give a phosphomonoester and a free hydroxyl group.

Identifier: GO:0008081
Parent terms: is a phosphoric ester hydrolase activity
Child terms with annotated genes: cyclic-nucleotide phosphodiesterase activity (29); phosphodiesterase I activity (4); C-type glycerophospholipase activity (17); D-type glycerophospholipase activity (6); sphingomyelin phosphodiesterase activity (8); glycerophosphodiester phosphodiesterase activity (9); tyrosyl-RNA phosphodiesterase activity (1); protein adenylylhydrolase activity (1); glycerophosphocholine phosphodiesterase activity (1); glycerophosphocholine cholinephosphodiesterase activity (1); alkylglycerophosphoethanolamine phosphodiesterase activity (1); glycerophosphoinositol glycerophosphodiesterase activity (1); tyrosyl-DNA phosphodiesterase activity (2)
Aspect: molecular function
Evidence codes: IBA biological aspect of ancestor; IEA electronic annotation

Genes annotated directly (1):
- A0A8I3NTM4: enables, IBA

Genes annotated directly: enables, IEA (53):
PDE5A, PDE6B, PLCH1, PDE9A, PLCE1, GDPD2, ENPP6, PDE10A, PLCB3, PDE1A, PDE8A, GDPD4, TDP1, PDE8B, PLCZ1, PDE2A, PDE4A, SMPD5, A0A8I3PT58, PLCD1, A0A8I3PLB1, PLCG2, ENPP7, SMPD3, PDE4B,
PDE3A, SMPD2, PDE3B, SMPD1, PLCD3, PDE7A, A0A8I3N6R7, PDE6A, GDPD5, PDE6C, GDE1, PLCD4, GPCPD1, PDE4D, PLCL1, PLCG1, A0A8I3MZF9, PLCB4, PDE1C, PLCH2, PDE11A, PLCB2, PLCL2, MPPE1, PLCB1,
PDE4C, PDE7B, PDE1B

Genes annotated directly: enables, IBA; IEA (4):
SMPDL3B APEX1 SMPDL3A APEX2

Genes annotated directly: enables, IEA; IBA (4):
GDPD1 PLCXD3 GDPD3 PLCXD1

Further genes annotated to more specific terms (19):
ADPRM, CCR1, CNP, ENPP1, ENPP2, ENPP3, FAN1, FICD, GPLD1, MPPED1, MPPED2, NAPEPLD, PDE6G, PDE6H, PLD1, PLD2, PLD6, SMPD4, TDP2
